Leptolyngbya laminosa: curated Gene Ontology annotations
Source: UniProt-GOA
Evidence codes: EXP inferred from experiment; ISS sequence or structural similarity

plasma membrane (cellular component, GO:0005886)
- nrtB (Nitrate import permease protein NrtB): located in, ISS

plasma membrane-derived thylakoid membrane (cellular component, GO:0031676)
- petE (Plastocyanin): located in, EXP PMID:10089349
